Organism: Homo sapiens
Source: Enrichr library lncHUB lncRNA Co-Expression
Set type: genes whose expression correlates most with the named gene across public RNA-seq samples
Resource: https://amp.pharm.mssm.edu/lnchub/

Genes (100):
ZNF517, NDUFA7, CUTA, ZBED11, GLI4, IFT27, TIGD5, ZNF250, C10orf143, UQCRB, LYRM9, SHARPIN, INO80B-WBP1, UBE2D4, ZFTRAF1, LMF1, CBY3, SLC2A11, COMMD5, VPS28, B9D1, UQCC5, TRAPPC9, ZNF34, C2orf76,
COA5, EBAG9, RMDN1, FIS1, SMIM19, LRRC27, ZMAT5, C11orf71, PTGR2, PIGP, MRPL40, PPP1R16A, TMEM128, METTL23, KLHDC1, PFN4, ISCA2, ZDHHC24, SMIM11B, LRRC37A3, MACROD1, ELAC1, EPM2AIP1, FTCDNL1, WBP1,
ZNF251, C18orf32, SMIM11, MORN1, SLC33A2, TMEM14B, ABHD14A, EIF4EBP3, CCDC159, DUSP28, BOLA1, TATDN1, MCMDC2, ZMYND12, DPM3, FBXL9P, STKLD1, KAT8, NUDT16L1, SMDT1, ZNF837, TMEM223, ARIH2OS, ECI1, NDUFAF3,
FMC1, TMEM42, GRINA, SDHAF4, KLHDC9, DHRS12, NDUFAF6, HINT2, PPP1R3E, NDUFB9, TZMP1, KATNAL2, PYCR3, LRRC24, E2F5, MRPS28, C8orf82, GCSH, DNAJC30, ENDOV, ZNF76, SMIM7, NICN1, FAM228B, SIRT5

Set: AZIN1-AS1
